NELF complex
Bos taurus, Gene Ontology annotations

A complex of five proteins, designated NELF-A, -B, -C, -D, and -E in human, that can physically associate with RNP polymerase II to induce transcriptional pausing.

Identifier: GO:0032021
Synonyms: negative elongation factor complex
Parent terms: is a transcription elongation factor complex
Aspect: cellular component
Evidence codes: IBA biological aspect of ancestor; IEA electronic annotation

Genes annotated directly (4):
- NELFA (negative elongation factor complex member A): part of, IEA
- NELFB (negative elongation factor complex member B): part of, IBA; IEA
- NELFCD (negative elongation factor complex member C/D): part of, IBA; IEA
- NELFE (negative elongation factor complex member E): part of, IEA; IBA
